gga-miR-7479-5p
Gallus gallus, miRDB v6.0

Method: targets predicted by MirTarget, scored from 50 to 100; a score above 80 is most likely real

Predicted targets, score 80 to 90 (27):
- C18orf32 (C18orf32 homolog)
- C5orf24 (C5orf24 homolog)
- CBP4B1A (corneous beta protein family 4 subfamily B member 1A)
- CFAP43 (cilia and flagella associated protein 43)
- CGRRF1 (cell growth regulator with ring finger domain 1)
- CLNK (cytokine dependent hematopoietic cell linker)
- FYTTD1 (forty-two-three domain containing 1)
- GFPT1 (glutamine--fructose-6-phosphate transaminase 1)
- GTF2H5 (general transcription factor IIH subunit 5)
- HEXDC (hexosaminidase D)
- HNRNPLL (heterogeneous nuclear ribonucleoprotein L like)
- IBA57 (IBA57 homolog, iron-sulfur cluster assembly)
- LOC107053246 (exocyst complex component 1-like)
- LSM11 (LSM11, U7 small nuclear RNA associated)
- LZTFL1 (leucine zipper transcription factor like 1)
- MBNL2 (muscleblind like splicing regulator 2)
- MMADHC (methylmalonic aciduria and homocystinuria, cblD type)
- NDFIP2 (Nedd4 family interacting protein 2)
- OSBPL6 (oxysterol binding protein like 6)
- PIBF1 (progesterone immunomodulatory binding factor 1)
- PPP3CA (protein phosphatase 3, catalytic subunit, alpha isozyme)
- REEP5 (receptor accessory protein 5)
- SLC30A7 (solute carrier family 30 member 7)
- TAAR1 (trace amine associated receptor 1)
- TC2N (tandem C2 domains, nuclear)
- TCF7L2 (transcription factor 7-like 2 (T-cell specific, HMG-box))
- YTHDC1 (YTH domain containing 1)

Predicted targets, score 90 to 100 (10):
AMACR BIRC6 CCNYL1 CERT1 CPEB2 HPRT1 KCNQ3 LONRF3 NTRK2 SRD5A1

Transcript models since retired from RefSeq, score 80 or more (17):
- XM_015288716
- XM_015283761
- XM_015275348
- XM_015281746
- XM_015274436
- XM_015280412
- XM_422352
- XM_015283763
- XM_015283762
- XM_015283765
- XM_015280413
- XM_015288398
- XM_015275351
- XM_015291632
- XM_015288715
- XM_015287772
- XM_015281748
